CG12219
Drosophila melanogaster, FlyEnrichr library GO Molecular Function 2018

Set type: genes annotated to a Gene Ontology molecular function

Genes (141):
ase, Bap111, borr, Brca2, btd, byn, CG10274, CG11398, CG12071, CG12391, CG15336, CG1602, CG1603, CG17803, CG17806, CG18605, CG42741, CG5181, CG7386, CG7691, CG8478, Chd3, Cph, CrebA, CrebB,
croc, cwo, cyc, dar1, Deaf1, Dsp1, E(spl)m3-HLH, E(z), EcR, Elba1, elg1, Fen1, Galphai, gcm, gem, Gen, hdm, her, Hey, Hira, His2A:CG31618, His2A:CG33808, His2A:CG33814, His2A:CG33817, His2A:CG33820,
His2A:CG33823, His2A:CG33826, His2A:CG33829, His2A:CG33832, His2A:CG33835, His2A:CG33838, His2A:CG33841, His2A:CG33844, His2A:CG33847, His2A:CG33850, His2A:CG33853, His2A:CG33856, His2A:CG33859, His2Av, His2B:CG33870, His2B:CG33872, His2B:CG33874, His2B:CG33876, His2B:CG33878, Ibf1, Ibf2, indra, Irbp, ken, kin17,
klu, l(1)sc, lolal, Lon, Mau2, mei-W68, mle, Mlf, Mlh1, Mnn1, Mnt, mod, mod(mdg4), mrn, mTTF, mus201, Neu2, Nf-YA, Nf-YB, Nf-YC, Nnk, nom, Nt5c, Optix, osa,
otp, ovo, Paris, Pbp45, Pbp49, PCID2, Pdp1, pita, PolE1, Polr2D, Polr2G, prd, pros, Psc, psq, Pur-alpha, RfC38, RPA2, RPA3, run, Saf-B, sc, sd, sens, Sidpn,
so, spel1, Sry-beta, Stat92E, Su(var)2-10, Taf12, TfAP-2, Trax, Ubx, Ude, wdn, yem, zen, Zif, ZIPIC, zld
